Organism: Homo sapiens
Source: miEAA, GO Annotations indirect mature

microRNAs (188):
hsa-miR-3176, hsa-miR-373-3p, hsa-miR-1273h-5p, hsa-miR-512-3p, hsa-miR-6771-5p, hsa-miR-3132, hsa-miR-202-3p, hsa-miR-16-5p, hsa-miR-3133, hsa-miR-940, hsa-miR-541-5p, hsa-miR-2114-3p, hsa-miR-3922-3p, hsa-miR-6852-5p, hsa-miR-4757-5p, hsa-miR-197-5p, hsa-miR-939-3p, hsa-miR-30a-5p, hsa-miR-6499-3p, hsa-miR-4701-5p, hsa-miR-665, hsa-miR-6875-3p, hsa-miR-4728-5p, hsa-miR-450a-1-3p, hsa-miR-3689b-3p,
hsa-miR-372-5p, hsa-miR-488-3p, hsa-miR-6513-3p, hsa-miR-502-5p, hsa-miR-6785-5p, hsa-miR-6861-5p, hsa-miR-342-5p, hsa-miR-1229-5p, hsa-miR-520g-3p, hsa-miR-30b-3p, hsa-miR-664a-5p, hsa-miR-5003-3p, hsa-miR-526b-3p, hsa-miR-3663-5p, hsa-miR-1245a, hsa-miR-4659b-3p, hsa-miR-6765-3p, hsa-miR-4775, hsa-miR-7846-3p, hsa-miR-3689d, hsa-miR-660-3p, hsa-miR-302b-3p, hsa-miR-124-3p, hsa-miR-485-5p, hsa-miR-4668-3p,
hsa-miR-30c-1-3p, hsa-miR-6727-3p, hsa-miR-6884-5p, hsa-miR-520e-3p, hsa-miR-6131, hsa-miR-3689a-3p, hsa-miR-6807-5p, hsa-miR-640, hsa-miR-6746-5p, hsa-miR-4327, hsa-miR-6780a-5p, hsa-miR-6791-3p, hsa-miR-221-5p, hsa-miR-204-5p, hsa-miR-6890-5p, hsa-miR-93-5p, hsa-miR-6778-3p, hsa-miR-6500-5p, hsa-miR-6812-5p, hsa-miR-6819-5p, hsa-miR-532-3p, hsa-miR-3149, hsa-miR-6878-3p, hsa-miR-4770, hsa-miR-608,
hsa-miR-5589-5p, hsa-miR-3689c, hsa-miR-1228-5p, hsa-miR-7107-5p, hsa-miR-4683, hsa-miR-6840-3p, hsa-miR-550a-3-5p, hsa-miR-520a-3p, hsa-miR-7106-5p, hsa-miR-4478, hsa-miR-520d-3p, hsa-miR-483-3p, hsa-miR-6790-3p, hsa-miR-1976, hsa-miR-6072, hsa-miR-1343-3p, hsa-miR-8063, hsa-miR-6799-5p, hsa-miR-590-3p, hsa-miR-106a-5p, hsa-miR-20a-5p, hsa-miR-6747-5p, hsa-miR-455-3p, hsa-miR-6779-5p, hsa-miR-186-3p,
hsa-miR-26b-5p, hsa-miR-4722-3p, hsa-let-7a-5p, hsa-miR-8070, hsa-miR-519d-3p, hsa-miR-8073, hsa-miR-6788-5p, hsa-miR-3116, hsa-miR-320a-3p, hsa-miR-378a-5p, hsa-miR-6088, hsa-miR-4794, hsa-miR-6744-3p, hsa-miR-3913-5p, hsa-miR-6891-3p, hsa-miR-6874-5p, hsa-miR-188-3p, hsa-miR-550a-5p, hsa-miR-302c-3p, hsa-miR-520b-3p, hsa-miR-375-3p, hsa-miR-302a-3p, hsa-miR-6829-3p, hsa-miR-383-3p, hsa-miR-4708-5p,
hsa-miR-6511b-5p, hsa-miR-1827, hsa-miR-3122, hsa-miR-500a-5p, hsa-miR-4633-3p, hsa-miR-627-3p, hsa-miR-887-5p, hsa-miR-4649-3p, hsa-miR-6737-5p, hsa-miR-1228-3p, hsa-miR-6821-3p, hsa-miR-944, hsa-miR-8079, hsa-miR-1292-3p, hsa-miR-372-3p, hsa-miR-520c-3p, hsa-miR-4659a-3p, hsa-miR-6880-5p, hsa-miR-1224-3p, hsa-miR-7160-5p, hsa-miR-6513-5p, hsa-miR-5581-3p, hsa-miR-7977, hsa-miR-6742-3p, hsa-miR-6783-3p,
hsa-miR-302e, hsa-miR-302d-3p, hsa-miR-4735-5p, hsa-miR-371a-5p, hsa-miR-30c-2-3p, hsa-miR-6747-3p, hsa-miR-6851-5p, hsa-miR-6893-5p, hsa-miR-6134, hsa-miR-98-5p, hsa-miR-520h, hsa-miR-6516-5p, hsa-miR-3929, hsa-miR-5571-5p, hsa-miR-501-5p, hsa-miR-4664-5p, hsa-miR-1247-3p, hsa-miR-4537, hsa-miR-5692a, hsa-miR-4651, hsa-miR-1234-3p, hsa-miR-143-3p, hsa-miR-150-5p, hsa-miR-106b-5p, hsa-miR-4731-5p,
hsa-miR-4511, hsa-miR-4698, hsa-miR-149-3p, hsa-miR-5186, hsa-miR-6883-5p, hsa-miR-661, hsa-miR-20b-5p, hsa-miR-6808-5p, hsa-miR-335-5p, hsa-miR-4722-5p, hsa-miR-1271-3p, hsa-miR-17-5p, hsa-miR-6811-5p

microRNA set: positive regulation of urine volume (GO:0035810)
